Compound: testosterone propionate
Species: Homo sapiens
Database: DSigDB
Evidence: approved drug, ChEMBL activity

Targets (5):
- AR (androgen receptor): Potency 8.9 nM
- ESR1 (estrogen receptor 1): Potency 2818.4 nM
- NR3C1 (nuclear receptor subfamily 3 group C member 1): Potency 31622.8 nM
- TARDBP (TAR DNA binding protein): Potency 14125.4 nM
- TSHR (thyroid stimulating hormone receptor): Potency 15848.9 nM
